Cdh7
Mus musculus, miEAA, miRTarBase mature

microRNAs (2):
- mmu-miR-297a-5p
- mmu-miR-425-5p
